Organism: Homo sapiens
Source: ChEA3 tissue library, other lower GI
Content: genes co-expressed with the factor in samples of this tissue

Co-expressed genes (300):
SESN3, ZNF704, PDS5B, TUT4, NDNF, ATRX, LRFN5, SLC5A3, ZNF254, ATM, MMP16, ATF7IP, INPP5F, CPED1, ZNF594, CNTN1, RP11-780M14.1, LRP6, ZNF638, PRDM5, TTC3, HMCN1, NREP, FZD3, CAPS2,
RP11-712B9.6, CDH11, PTEN, CCDC14, TET2, ZNF43, MATR3, ABCD2, TRPS1, SPIN1, CTTNBP2, SPRED1, FREM1, ZNF286A, LECT2, TAS2R64P, PCM1, ST6GAL2, ATXN1, AL138479.3, DDHD1, ZNF280D, ZNF678, MAP3K1, AC002400.1,
TOP2B, PUS7L, PAM, KCNIP4, SHOC1, CACHD1, ZNF37A, ARHGAP28, ZNF84, HIGD1AP16, AL137164.1, MIB1, TAS2R30, BNIP3P40, AC003989.3, RAD51B, QSER1, PLEKHA5, ABI2, HYDIN2, RP11-351O1.4, ASB4, BRWD1, ZDHHC15, NOVA1,
DZIP3, FGF1, TAS2R15P, CPLANE1, TECRL, ESR1, TP53BP1, SMAD5, AC000367.1, USP34, ZNF736, AC073657.1, ZMYM2, GPR137C, RP11-749H20.3, VPS13B, RP11-317B17.4, ERCC6L2, USP17L7, RIF1, ZPBP2, HACE1, MON2, RFX3, ZNF81,
CH17-64J14.4, JMJD1C, PCNX4, CCDC88A, PHIP, PPIP5K2, TAS2R31, GUCY1A2, ADAM28, MICU3, TPR, PABPC4L, ZNF37BP, TPRXL, DYNC2H1, CCDC169, GLIPR1L1, GGNBP1, GYPB, UGGT2, TCF12, TAS2R19, PIAS2, ZNF300, DNAH14,
AC104058.1, NF1, CLN5, ZNF660, ICE2, PTBP2, CHML, AP000866.1, ADAMTS19, TIA1, TBCAP2, RP11-75A9.3, KIAA0825, CEP85L, COG5, TRDMT1, SP3, RP11-95J11.1, ALMS1, ZNF510, FAM111B, XRCC2, HECTD2, RP1-130L23.1, FANCM,
GABRR3, MGA, PRKD3, RNF138P1, AL590762.10, ZNF484, ZNF709, TRAPPC3L, PRKD1, SCB-64M4.1, AC097721.1, USP37, DEFB108B, PRH2, ZFYVE16, MMS22L, RP11-432B6.1, TMEM106B, SLC39A10, NRCAM, RPL23AP50, ZNF451, ZYG11B, ANKRD50, ITPR2,
ADAM22, ZBTB37, AC073052.1, PTPN4, RP11-453N18.1, ANO4, ZNF148, PYGO1, TET1, PGBD2, NKTR, NLGN1, AC124312.1, G2E3, RP11-522B15.6, WFDC11, SRD5A1, ALG10B, MPHOSPH9, RPL9P16, TMEM14EP, CPN2, PALLD, HSPA8P15, RHOBTB1,
DCP2, CYP46A1, TRA2B, RTTN, AC092881.1, RP11-484L7.2, ZNF207, ZNF354C, TOGARAM1, ARID2, CFAP69, TIGD1, DGKH, CPSF6, CDH12P2, UNC5C, PHF20L1, ROBO2, ZGRF1, ZNF519, NXNL2, AL596220.1, CTD-2566J3.2, XPO4, TEX35,
KCNV1, ZNF644, RP11-536C10.3, OR13D3P, WDR41, NCBP1, RP11-379F4.1, RP13-93L13.1, ATF2, RPS4XP5, KLHL7, PHB1P2, ZNF480, FER, ZNF93, BPTF, PTPN2P2, B3GAT1, INTU, EPHA5, CEP170, N4BP2L2, RBM26, SUPT20H, RP1-290F12.3,
OR11A1, RGR, TAS2R13, SYNE1, SLFN12, GPR22, CEP78, HECTD1, PDE7A, RP11-72B4.2, MTAP, BNIP3P10, RP11-108A14.2, C12orf71, CCDC172, RC3H1, HLTF, POFUT3, CASD1, SHPRH, NOPCHAP1, TRIM33, FGF13, AQR, ZSCAN30,
GPRASP1, MAP1LC3BP1, BRCA2, TPH2, POLA1, AKAP11, TASOR2, CRYZP1, MRE11, SMC6, CGNL1, FBXO15, TMEM215, DELEC1, UBE3A, RNF152, ZNF441, PSMD10P1, NUDT13, RCBTB2, RNF138, MTF2, XPO1, MSI2, CDK14

Transcription factor: TCF4 (transcription factor 4)
